Organism: Danio rerio
Source: ZFIN single-gene phenotypes, by affected structure or process
Aspect: biological process

Genes whose perturbation gives this phenotype (1):
- pdx1 (pancreatic and duodenal homeobox 1): (disrupted) zf5Tg + MO1-pdx1 ZDB-PUB-101027-27

Further genes annotated to more specific terms (1):
pparab

Phenotype: glucose metabolic process
The chemical reactions and pathways involving glucose, the aldohexose gluco-hexose. D-glucose is dextrorotatory and is sometimes known as dextrose; it is an important source of energy for living organisms and is found free as well as combined in homo- and hetero-oligosaccharides and polysaccharides.
Identifier: GO:0006006
Synonyms: cellular glucose metabolic process; glucose metabolism
Parent terms: is a hexose metabolic process
Child terms with annotated genes: glucose catabolic process (1)
